Organism: Homo sapiens
Source: Harmonizome dataset NURSA Protein Complexes
Set type: protein complex
Association: protein-protein complex associations by identification of protein in complex recovered using IP-MS
Measurement: protein complex by immuno-precipitation followed by mass spectrometry

Genes (349):
RBM14, EPPK1, SNRPA1, EPRS1, DLD, ARFGAP3, RPL11, YWHAQ, PICALM, HNRNPR, HSPA8, ANP32B, XRCC6, GPI, TUBA3E, HNRNPU, HSP90AB1, HSPA6, UBE2K, ALDOA, GLRX3, HSPH1, PRDX1, HSPA1L, SF3B2,
AHSA1, CALR, H2AC8, DDX19A, CALU, TPD52, GTF3C2, NME1, ACTL8, TCP1, PFKP, ASNS, HSP90B1, TRIP13, SEPTIN7, DIDO1, PPP4R1, U2AF2, H2BC10, RPS4X, PSMC6, PCNA, ANP32A, YARS1, CACYBP,
VPS26A, CCAR2, RANBP2, TPI1, DNM2, RPS3, U2AF1, CCDC6, HSPA1B, RPS8, NELFCD, OLA1, DHX9, GTF3C1, TFAP2A, EXOSC3, SEC16A, PCBP2, MRPS31, CHERP, RPS27A, RPLP0, TPD52L2, DLAT, PRKDC,
RPLP2, EPDR1, ARFGAP2, RARS1, GATAD2A, XPOT, S100A9, PDXDC1, OXSR1, KARS1, EIF4A3, SNRPB2, NHP2, EEF1G, DDX21, CALM3, S100A6, WDR82, ACTC1, AHCTF1, LDHA, FBXO10, RPLP1, PGAM1, DSG1,
RPL35, GARS1, MAGED2, RPL8, RPL6, TRIM27, PFN1, AARS1, ELOC, FTH1, GANAB, PDHA1, CDK12, GTF2IRD1, ERO1A, TXN, LARS1, RANGAP1, EBNA1BP2, RAB1B, EEF1A1, CLASP1, HNRNPA1, PSMA5, RACGAP1,
ARFGEF2, DNAJA1, NACA, TUBB6, TSR1, PABPC1, PSMB5, DBT, RFC5, PWP2, MDC1, PSMD6, H4C16, PDHX, GTF3C4, IPO7, SMARCC2, RFC3, HSPA5, IQGAP1, PHGDH, IPO5, RRM2, SEPTIN2, NQO1,
NME2, RPL21, TOP2A, DLST, LDHB, NPM1, HSPA4, PAICS, HNRNPH2, TKT, PARP1, RBM17, ZKSCAN8, RBM25, MSH2, POLDIP3, CCT4, SERPINB1, GFPT1, SF3B1, CHD4, PRKCSH, TMPO, EIF2S1, SPTBN1,
IARS1, DKC1, H1-1, RFC2, EEF2, TXNRD1, RPL9, PNO1, GTF2I, DDX3Y, DPY30, NUDC, HNRNPC, PLIN3, CLIC1, RIF1, PEBP1, RPL5, RPL19, DDX39A, DNAH5, PSMB4, TUBB, MKI67, FASN,
TAGLN2, ZNF148, GBE1, EEF1D, PPIA, RPL7A, RPL18, HNRNPK, TUBB4B, RUVBL1, RUVBL2, VIM, FLNA, CCT2, LMNA, PSMB1, WDR5, AHCY, NUCLEOLIN, CSE1L, EIF5B, MTHFD1, NOLC1, MTPN, COPZ1,
AHNAK, SEPTIN9, RAVER1, YWHAE, FLYWCH2, HNRNPA0, ZNF24, RPL7, KLF5, MARS1, RPS3A, STMN1, SMYD1, FEN1, CNOT12, YWHAG, RPL13, DDX5, VPS35, RBMXL1, PSME2, EEF1A2, TBC1D4, EFTUD2, ACLY,
HNRNPM, ANXA2, YWHAB, SOD1, PDHB, RFC1, PSMD2, GTF3C5, SYNCRIP, VCP, DRG1, NDRG1, MYO6, HRNR, TOP2B, SF3B3, ENO1, DSP, TPM3, PPP4C, TCOF1, GCN1, UBA1, RPL10A, RPS17,
PUF60, CCT5, ACTB, ST13, RPL3, TLR4, FRYL, USP7, MYCBP, PKM, MTA2, HSP90AA1, PGK1, CCT6A, DYNC1H1, KMT2A, DARS1, PAPSS2, TARDBP, RPL18P4, CAND1, RPL22, RPS24, CAPNS1, PCBP1,
SRP14, RFC4, HYOU1, C19orf47, PSME3, DDB1, BANF1, P4HB, RAN, CCT3, CCT8, CAST, EIF4A2, NNMT, G6PD, YBX1, TARS1, RCN1, VARS1, SNRPD1, HSPB1, CCT7, ARFGEF1, DDX52, NUMA1,
QARS, DCD, CSTA, ELOA, U2SURP, SET, RPS15A, PRPS1, TUBA1B, YWHAZ, TBC1D5, ME1, GAPDH, RPL31, NAP1L1, SNRPD2, MSH6, MATR3, PTBP1, EIF4A1, STIP1, PFN2, TRIM34, ILF2

Gene list: BL4396 (ARFGEF1)
